Gene set: Brisk Reflexes
Species: Homo sapiens
Database: Harmonizome dataset DisGeNET Gene-Phenotype Associations
Link: https://www.disgenet.org/browser/0/1/0/C2673700
Set type: phenotype
Association: gene-phenotype associations curated from genetic association studies
Measurement: genetic association by data aggregation from genome-wide association and other genetic association studies

Genes (27):
- ABCD1 (ATP binding cassette subfamily D member 1)
- ADSL (adenylosuccinate lyase)
- ALDH18A1 (aldehyde dehydrogenase 18 family member A1)
- ANO10 (anoctamin 10)
- ATRX (ATRX chromatin remodeler)
- BSCL2 (BSCL2 lipid droplet biogenesis associated, seipin)
- C19orf12 (chromosome 19 open reading frame 12)
- CAMTA1 (calmodulin binding transcription activator 1)
- CAPN1 (calpain 1)
- COG5 (component of oligomeric golgi complex 5)
- COQ8A (coenzyme Q8A)
- GBA2 (glucosylceramidase beta 2)
- GCH1 (GTP cyclohydrolase 1)
- GLE1 (GLE1 RNA export mediator)
- HARS1 (histidyl-tRNA synthetase 1)
- IER3IP1 (immediate early response 3 interacting protein 1)
- LYRM7 (LYR motif containing 7)
- MECP2 (methyl-CpG binding protein 2)
- PARK7 (Parkinsonism associated deglycase)
- PPP1R15B (protein phosphatase 1 regulatory subunit 15B)
- REEP1 (receptor accessory protein 1)
- SLC20A2 (solute carrier family 20 member 2)
- SPAST (spastin)
- SYNE1 (spectrin repeat containing nuclear envelope protein 1)
- TANGO2 (transport and golgi organization 2 homolog)
- TH (tyrosine hydroxylase)
- USH2A (usherin)
